Organism: Macaca mulatta
Source: Gene Ontology annotations
Aspect: biological process
Evidence codes: IEA electronic annotation

Genes annotated directly (1):
- SEPTIN12 (septin 12): involved in, IEA

GO term: septin ring assembly
The aggregation, arrangement and bonding together of septins and associated proteins to form an organized structure resembling a ring at the cell cortex.
Identifier: GO:0000921
Parent terms: is a septin ring organization; is a protein-containing complex assembly; is a membraneless organelle assembly
